Organism: Homo sapiens
Source: DISEASES (Jensen lab), knowledge channel; confidence from 1 to 5

Genes annotated directly (1):
- SETBP1 (SET binding protein 1): confidence 5, MedlinePlus

Term: Schinzel-Giedion syndrome
An ectodermal dysplasia characterized by distinctive facial features, hydronephrosis, severe developmental delay, typical skeletal malformations, genital and cardiac anomalies, and increased tumor prevalence that has material basis in heterozygous mutation in the SETBP1 gene on chromosome 18q12.3.
Identifier: DOID:0070509
Synonyms: Schinzel-Giedion midface-retraction syndrome; SGS
Parent terms: is a autosomal dominant disease; is a intellectual disability; is a ectodermal dysplasia; is a Malformed Nails; is a Congenital Hand Deformities; is a Craniofacial Abnormalities
